Organism: Homo sapiens
Source: Harmonizome dataset GeneRIF Biological Term Annotations
Set type: biological term
Association: gene-biological term associations from literature-supported statements describing functions of genes
Measurement: association by literature curation

Genes (281):
ABCB1, ACSL3, ADAM33, AIRE, ALKBH2, ALX4, ANK1, APC, APCDD1, AR, ARID4A, AS3MT, ASNS, ASS1, B3GALT5, BASP1, BCL6B, BCL9, BIRC5, BNIP3, BRAF, BRCA1, C6orf136, CADM1, CALCA,
CARM1, CASP8, CAV1, CBX1, CBX3, CBX4, CBX5, CD44, CDH1, CDK6, CDKN1A, CDKN1C, CDKN2A, CDKN2B, CDX1, CDX2, CEP41, CFAP69, CHD4, CHPF, COL4A1, COL4A2, COL6A3, COPG2, CREBBP,
CST6, CTCF, CTCFL, CYGB, CYP24A1, DACH1, DAPK1, DCN, DCPS, DDAH1, DDX4, DIRAS3, DLC1, DLK1, DNMT1, DNMT3A, DNMT3B, DPP4, EDNRB, EGFR, EGLN3, ELAVL1, EN1, EPCAM, ERBB2,
ESR1, ETS1, FANCA, FEN1, FGF2, FHIT, FMR1, FOS, FOXC1, FOXE1, FOXP3, FTO, GADD45A, GATA4, GLT8D1, GNAS, GNG7, GPC1, GPN1, GPS2, GSTP1, H1-4, H19, H3-4, HACE1,
HDAC4, HDAC5, HMGA1, HOPX, HOXA10, HOXC9, HTR1A, HTR2A, HYAL1, HYMAI, ID4, IFIT1, IFNG, IGF2, IGFBP3, IL2, IRF8, IRS1, JUN, JUNB, KIF1A, KIT, KL, KMT2A, KMT5A,
KRAS, L3MBTL1, L3MBTL2, LHX6, LMX1A, LPL, LRRC3B, MAGEA3, MAGEC2, MALAT1, MBD2, MBD3, MBD4, MCC, MECP2, MEG3, MEST, MGMT, MIR124-1, MIR124-2, MIR124-3, MIR137, MIR200B, MIR210, MIR34B,
MIR496, MIR503, MIR9-1, MIR9-3, MIRLET7A3, MLH1, MME, MPG, MPHOSPH8, MSH2, MSLN, MT1G, MYO18B, NDUFA10, NID1, NID2, NOL4, NPTX2, NR1H4, ONECUT2, OTP, PABPC1, PABPN1, PAFAH1B3, PAX1,
PAX6, PCDH10, PCNA, PDCD4, PDGFRB, PDYN, PEG3, PGF, PHF20L1, PITX2, PLAGL1, PLK2, PPARA, PPARG, PPP2R2B, PRDM16, PRDM2, PRDM5, PRKD1, PRMT1, PRMT6, PTEN, PTGS2, PYCARD, PYGO1,
RAPGEF1, RARB, RASSF1, RASSF10, RASSF5, RB1, RBPJ, RET, RGS16, RHBDD3, RNF180, RPRM, RPS2, RRM1, RUNX3, RUVBL1, RUVBL2, SAMHD1, SDC2, SEPTIN9, SERPINB5, SETD7, SFN, SFRP2, SHOX2,
SLC2A1, SLC5A5, SLC5A8, SLIT2, SNCA, SNRPN, SOCS3, SOX17, SOX2, SRD5A2, SRRD, SRSF1, SSTR1, STAT1, TBX5, TERF2, TET2, TFPI2, TGFB1, TGFBI, TIMP3, TLX3, TMEFF2, TNFRSF10A, TNFRSF10C,
TNFRSF10D, TNFRSF1A, TP53, TP53BP1, TP73, TPMT, TRDMT1, TSHZ2, TSHZ3, TUG1, UCHL1, UHRF1, UNC5C, VANGL2, VAPA, VGF, VIM, WIF1, WNT5A, WT1, XAF1, YBX3, YY1, ZAR1, ZBTB33,
ZBTB38, ZBTB4, ZMYND10, ZNF300, ZNF382, ZNF582

Set: methylated
